Gene set: atp7b
Species: Homo sapiens
Database: Harmonizome dataset GeneRIF Biological Term Annotations
Description: ATPase, Cu++ transporting, beta polypeptide. This gene is a member of the P-type cation transport ATPase family and encodes a protein with several membrane-spanning domains, an ATPase consensus sequence, a hinge domain, a phosphorylation site, and at least 2 putative copper-binding sites. This protein functions as a monomer, exporting copper out of the cells, such as the efflux of hepatic copper into the bile. Alternate transcriptional splice variants, encoding different isoforms with distinct cellular localizations, have been characterized. Mutations in this gene have been associated with Wilson disease (WD). [provided by RefSeq, Jul 2008] (NCBI Entrez Gene Database, 540)
Set type: biological term
Association: gene-biological term associations from literature-supported statements describing functions of genes
Measurement: association by literature curation

Genes (17):
- SLC31A1 (solute carrier family 31 member 1)
- RAB7A (RAB7A, member RAS oncogene family)
- DCTN4 (dynactin subunit 4)
- COMMD1 (copper metabolism domain containing 1)
- NPC1 (NPC intracellular cholesterol transporter 1)
- ATP7B (ATPase copper transporting beta)
- APOE (apolipoprotein E)
- PRKD1 (protein kinase D1)
- ZBTB16 (zinc finger and BTB domain containing 16)
- ATOX1 (antioxidant 1 copper chaperone)
- MORF4L2 (mortality factor 4 like 2)
- BAK1 (BCL2 antagonist/killer 1)
- CLCN4 (Cl-/H+ antiporter 4)
- TYMS (thymidylate synthetase)
- CLU (clusterin)
- ATP7A (ATPase copper transporting alpha)
- GLRX (glutaredoxin)
